Juvenile myelomonocytic leukemia ORPHA:86834
Homo sapiens, Enrichr library Orphanet Augmented 2021

Set type: genes associated with a disease
Resource: http://www.orphadata.org/

Genes (106):
ACTR2 AFF4 AHCTF1 ANKIB1 ARL5B ASCC3 ATP13A3 C18orf54 CAND1 CANX CAPRIN1 CBL CDC27 CENPE CHML CKAP2 CKAP5 CLTC CNOT6 CSDE1 CUL4B DESI2 DNAJC13 ECT2 EIF4G2
EXOC5 FAM199X FBXW11 FKTN GSK3B GTF2A1 GTF3C4 GXYLT1 HAUS6 HEATR1 HS2ST1 ICE1 INTS2 IPO7 IPO8 IREB2 KIF5B KPNA4 KPNB1 KRAS LARP4 MAPK6 MED1 MED13 MFAP3
MIB1 MOB1B MTMR2 NAP1L1 NF1 NRAS NUFIP2 NUP153 NUP205 OPA1 PANK3 PDS5A PHF6 PIK3C2A PLEKHA8 PRKCI PRKDC PTPN11 QSER1 RAD21 RAD23B RBM27 RC3H2 RIF1 RIMOC1
RRAS SACS SCYL2 SEC24A SENP1 SLC38A2 SMAD5 SMARCA5 SMARCAD1 SMC2 SOCS4 SPIN1 STRN SUZ12 SYNCRIP TAF2 TAOK1 TASOR2 TNKS2 TNPO1 TOP2B TOPBP1 TRIP12 UBA6 UBXN7
WDHD1 WDR36 XPO1 XPOT ZBED6 ZMYM4
